# PD096052

Organism: Homo sapiens
Source: Probes & Drugs

Targets (9):
- RORC (RAR related orphan receptor C): biochemical pActivity 5.15
- TIMM10 (translocase of inner mitochondrial membrane 10): biochemical pActivity 4.86
- PTPN11 (protein tyrosine phosphatase non-receptor type 11): biochemical pActivity 4.9
- MAPK1 (mitogen-activated protein kinase 1): biochemical pActivity 4.4
- HPGD (15-hydroxyprostaglandin dehydrogenase): biochemical pActivity 4.55
- MAPT (microtubule associated protein tau): biochemical pActivity 4.9
- ALDH1A1 (aldehyde dehydrogenase 1 family member A1): biochemical pActivity 4.65
- FFP: biochemical pActivity 4.4
- TIMM23 (translocase of inner mitochondrial membrane 23): biochemical pActivity 5.33
